Hyphomicrobium sp.: curated Gene Ontology annotations
Source: UniProt-GOA
Evidence codes: EXP inferred from experiment

methanethiol oxidase activity (molecular function, GO:0018549)
- mtoX (Methanethiol oxidase): enables, EXP PMID:29064480
